Organism: Homo sapiens
Source: miEAA, TransmiR Transcription factors precursor

microRNAs (5):
- hsa-mir-145
- hsa-mir-205
- hsa-mir-200c
- hsa-mir-200b
- hsa-mir-200a

microRNA set: BMP4
